# glutamate formimidoyltransferase activity

Organism: Gallus gallus
Source: Gene Ontology annotations
Aspect: molecular function
Evidence codes: IBA biological aspect of ancestor; IDA direct assay; IEA electronic annotation

Catalysis of the reaction: 5-formimidoyltetrahydrofolate + L-glutamate = tetrahydrofolate + N-formimidoyl-L-glutamate.

Genes annotated directly (1):
- FTCD (formimidoyltransferase cyclodeaminase): enables, IDA PMID:9677386; IEA; IBA

Identifier: GO:0030409
Synonyms: glutamate formiminotransferase activity
Parent terms: is a hydroxymethyl-, formyl- and related transferase activity
